# pseudohypoaldosteronism type 2C

Organism: Homo sapiens
Source: GenCC gene-disease validity submissions

Genes (1):
- WNK1 (WNK lysine deficient protein kinase 1): moderate (autosomal dominant, Ambry Genetics); strong (autosomal dominant, Labcorp Genetics (formerly Invitae)) PMID:10869238 PMID:11498583; strong (autosomal dominant, PanelApp Australia) PMID:15060842 PMID:15455397; supportive (autosomal dominant, Orphanet) PMID:22073419

Identifier: MONDO:0013778
